# cellular response to cAMP

Organism: Mus musculus
Source: Gene Ontology annotations
Aspect: biological process
Evidence codes: IBA biological aspect of ancestor; IDA direct assay; IEA electronic annotation; IMP mutant phenotype; ISO sequence orthology; ISS sequence or structural similarity

Any process that results in a change in state or activity of a cell (in terms of movement, secretion, enzyme production, gene expression, etc.) as a result of a cAMP (cyclic AMP, adenosine 3',5'-cyclophosphate) stimulus.

Genes annotated directly (23):
- Gpd1 (glycerol-3-phosphate dehydrogenase 1 (soluble)): acts upstream of or within, IDA PMID:3027100
- Crtc1 (CREB regulated transcription coactivator 1): involved in, IBA
- Rap1a (Rap1a member of RAS oncogene family): involved in, ISS; IBA; IEA; ISO
- Slc26a3 (solute carrier family 26, member 3): involved in, IDA PMID:21976599
- Cftr (CF transmembrane conductance regulator): involved in, IDA PMID:21976599
- Pde4d (phosphodiesterase 4D, cAMP specific): involved in, IDA PMID:19218243; ISO; ISO PMID:19218243
- Fdx1 (ferredoxin 1): acts upstream of or within, IDA PMID:7495857
- Adgrf1 (adhesion G protein-coupled receptor F1): acts upstream of or within, IDA PMID:27759003
- Hcn1 (hyperpolarization activated cyclic nucleotide gated potassium channel 1): involved in, IMP PMID:22006928; ISS; IEA; ISO
- Itpr2 (inositol 1,4,5-triphosphate receptor 2): involved in, IDA PMID:20189985
- Rapgef2 (Rap guanine nucleotide exchange factor (GEF) 2): involved in, IMP PMID:16272156; IDA PMID:23800469; ISS; IEA; 1 more
- Pik3cg (phosphatidylinositol-4,5-bisphosphate 3-kinase catalytic subunit gamma): acts upstream of or within, IMP PMID:23008439
- Crtc3 (CREB regulated transcription coactivator 3): involved in, IBA
- Got1 (glutamic-oxaloacetic transaminase 1, soluble): involved in, ISO; IEA
- Slc8a3 (solute carrier family 8 (sodium/calcium exchanger), member 3): involved in, ISO; IEA
- Inpp5k (inositol polyphosphate 5-phosphatase K): involved in, IDA PMID:21938401
- Lncbate10 (brown adipose tissue enriched long noncoding RNA 10): acts upstream of or within, IDA PMID:28763438
- Crhbp (corticotropin releasing hormone binding protein): involved in, IDA PMID:15976007
- Crtc2 (CREB regulated transcription coactivator 2): involved in, IBA
- Rap1b (RAS related protein 1b): involved in, ISS; IBA; IEA
- Slc26a6 (solute carrier family 26, member 6): involved in, IDA PMID:22895259
- Zfp36l1 (zinc finger protein 36, C3H type-like 1): involved in, IDA PMID:19179481; IEA; ISO
- Wnt10b (WNT family member 10B): acts upstream of or within, IDA (occurs in adipocyte) PMID:12055200

Genes annotated directly: involved in, IEA (14):
- Aqp9 (aquaporin 9)
- Ass1 (argininosuccinate synthetase 1)
- Atp5po (ATP synthase peripheral stalk subunit OSCP)
- Cps1 (carbamoyl-phosphate synthetase 1)
- Eef2k (eukaryotic elongation factor-2 kinase)
- Fbp1 (fructose bisphosphatase 1)
- Gata1 (GATA binding protein 1)
- Inhbb (inhibin beta-B)
- Pck1 (phosphoenolpyruvate carboxykinase 1, cytosolic)
- Penk (preproenkephalin)
- Rplp0 (ribosomal protein lateral stalk subunit P0)
- Star (steroidogenic acute regulatory protein)
- Stc1 (stanniocalcin 1)
- Tifab (TRAF-interacting protein with forkhead-associated domain, family member B)

Genes annotated directly: involved in, ISS; IEA; ISO (6):
Hcn4, Aqp1, Dmtn, Rapgef3, Aanat, Hcn2

Genes annotated directly: involved in, ISO (10):
- Adipoq (adiponectin, C1Q and collagen domain containing)
- Ahr (aryl-hydrocarbon receptor)
- Akap7 (A kinase anchor protein 7)
- Akap9 (A kinase anchor protein 9)
- Ezr (ezrin)
- Itpr1 (inositol 1,4,5-trisphosphate receptor 1)
- Itpr3 (inositol 1,4,5-triphosphate receptor 3)
- Pde2a (phosphodiesterase 2A, cGMP-stimulated)
- Rapgef1 (Rap guanine nucleotide exchange factor (GEF) 1)
- Slc8a1 (solute carrier family 8 (sodium/calcium exchanger), member 1)

Genes annotated directly: involved in, IEA; ISO (6):
Kcne1, Igfbp5, Kcnq1, Hcn3, Akap6, Pkd2

Identifier: GO:0071320
Synonyms: cellular response to 3',5' cAMP; cellular response to 3',5'-cAMP; cellular response to adenosine 3',5'-cyclophosphate; cellular response to cyclic AMP
Parent terms: is a response to cAMP; is a cellular response to nitrogen compound; is a cellular response to oxygen-containing compound
